Organism: Danio rerio
Source: FishEnrichr library Anatomy GeneRIF Predicted zscore
Set type: genes predicted for the term from their co-expression with genes already linked to it

Genes (43):
kdm6ba gli2b dla crabp2a lama5 cdon foxc1a fgfr2 meis1b frem1b gli2a myh10 lrp5 tfap2c wnt5b net1 lamb1a epha4a cemip2 wls sox9a col4a6 zeb1b mdka angptl2b
gli1 boc yap1 ptch2 hapln1a fbn3 dld cdh2 ephb4a nr2e1 tfap2a hoxd4a notch3 hmcn2 col4a5 six3b fras1 mmp15b

Gene set: cavitated compound organ
